Organism: Saccharomyces cerevisiae S288C
Source: Saccharomyces Genome Database phenotype annotations

Genes whose perturbation gives this phenotype (1):
- PCK1 (phosphoenolpyruvate carboxykinase PCK1): null, classical genetics PMID:32104690

Phenotype: chemical compound accumulation: increased (lactate)
Parent terms: is a chemical compound accumulation: increased
